SLMAP
Homo sapiens, Enrichr library BioPlex 2017

Set type: proteins that physically interact with the named protein or belong to its complex
Resource: http://bioplex.hms.harvard.edu/

Genes (23):
- ACOX2 (acyl-CoA oxidase 2)
- CATSPER4 (cation channel sperm associated 4)
- CCDC89 (coiled-coil domain containing 89)
- CRNN (cornulin)
- F2RL1 (F2R like trypsin receptor 1)
- KCNA10 (potassium voltage-gated channel subfamily A member 10)
- LIN9 (lin-9 DREAM MuvB core complex component)
- LYPD3 (LY6/PLAUR domain containing 3)
- NHSL2 (NHS like 2)
- PDCD10 (programmed cell death 10)
- PLP1 (proteolipid protein 1)
- PPP2CB (protein phosphatase 2 catalytic subunit beta)
- PRDM14 (PR/SET domain 14)
- PRPF19 (pre-mRNA processing factor 19)
- PSMC3 (proteasome 26S subunit, ATPase 3)
- RABGEF1 (RAB guanine nucleotide exchange factor 1)
- STX3 (syntaxin 3)
- SYNC (syncoilin, intermediate filament protein)
- TACR1 (tachykinin receptor 1)
- TCTN2 (tectonic family member 2)
- TNFRSF1A (TNF receptor superfamily member 1A)
- VAC14 (VAC14 component of PIKFYVE complex)
- ZNF550 (zinc finger protein 550)
